nucleobase-containing small molecule metabolic process
Xenopus laevis, Gene Ontology annotations

The cellular chemical reactions and pathways involving a nucleobase-containing small molecule: a nucleobase, a nucleoside, or a nucleotide.

Identifier: GO:0055086
Synonyms: nucleobase, nucleoside and nucleotide metabolism
Parent terms: is a nucleobase-containing compound metabolic process; is a small molecule metabolic process
Child terms with annotated genes: nucleoside phosphate metabolic process (300); nucleobase metabolic process (13); nucleoside metabolic process (15); nucleobase-containing small molecule biosynthetic process (5); nucleobase-containing small molecule catabolic process (6)
Aspect: biological process
Further genes annotated only to more specific terms: 309
Evidence codes: IEA electronic annotation

Genes annotated directly: acts upstream of or within, IEA (6):
- cad.L (carbamoyl-phosphate synthetase 2, aspartate transcarbamylase, and dihydroorotase L homeolog)
- rrm2.2.L (ribonucleotide reductase M2, gene 2 L homeolog)
- rrm2.L (ribonucleotide reductase M2, gene 1 L homeolog)
- rrm2b.S (ribonucleotide reductase M2 B (TP53 inducible) S homeolog)
- uckl1.L (uridine-cytidine kinase 1-like 1 L homeolog)
- uckl1b.S (uridine-cytidine kinase 1-like 1b S homeolog)
